# GO0030166 proteoglycan biosynthetic process

Organism: Homo sapiens
Source: miEAA, miRWalk GO mature

microRNAs (13):
- hsa-miR-320a-3p
- hsa-miR-215-5p
- hsa-miR-98-5p
- hsa-miR-16-5p
- hsa-miR-192-5p
- hsa-miR-92a-3p
- hsa-miR-26b-5p
- hsa-miR-126-5p
- hsa-miR-335-5p
- hsa-miR-124-3p
- hsa-miR-27a-3p
- hsa-miR-7-5p
- hsa-miR-18a-3p
